Organism: Homo sapiens
Source: Enrichr library Rummagene transcription factors
Set type: gene sets mined from supplementary tables of open-access papers
Resource: https://rummagene.com/

Genes (23):
HOXA10, FOSB, ID1, SNAI3, NFATC2, HOXA9, ETS1, KLF4, IRF7, BCL6, BRCA1, KLF10, MAFB, RARG, JUN, RXRA, EGR2, PRDM1, SNAI1, MAX, ZBTB18, SMAD4, PPARG

Gene list: PMC2810662-gb-2009-10-11-r121-S6.XLSX-Sheet1-FOS FOS
Study: PMC2810662
